GOBP_LYMPHOCYTE_ACTIVATION
Homo sapiens, MSigDB 2026.2.Hs, GO biological process

lymphocyte activation

Exact source: GO:0046649

Members (711):
ABL1, ABL2, ACTB, ACTL6A, ACTL6B, ADA, ADAM10, ADAM17, ADAM8, ADGRG3, AGER, AHR, AICDA, AIF1, AIRE, AKAP17A, AKIRIN2, AKT1, AMBRA1, ANXA1, AP1G1, AP3B1, AQP8, ARG1, ARG2,
ARID1A, ARID1B, ARID2, ASCL2, ATF2, ATM, ATP7A, AXL, B2M, BAG6, BANK1, BATF, BCL2, BCL6, BLNK, BMI1, BMP4, BRD2, BRD4, BRD7, BTK, BTLA, BTN2A2, BTN3A1, BTNL3,
BTNL8, C3, CAMK4, CARD11, CASP8, CAV1, CBFB, CBL, CBLB, CCDC88B, CCL19, CCL2, CCL21, CCL5, CCR2, CCR6, CCR7, CD160, CD180, CD19, CD1C, CD1D, CD2, CD209, CD22,
CD24, CD244, CD247, CD27, CD274, CD276, CD28, CD300A, CD320, CD38, CD3D, CD3E, CD3G, CD4, CD40, CD40LG, CD44, CD46, CD47, CD48, CD5, CD55, CD6, CD69, CD7,
CD70, CD74, CD79A, CD79B, CD80, CD81, CD84, CD86, CD8A, CD8B, CDH17, CDH26, CDKN2A, CEACAM1, CEACAM21, CEBPB, CEBPG, CFB, CHD7, CHRNA4, CHRNB2, CLC, CLCF1, CLEC12A, CLEC2A,
CLEC2B, CLEC2D, CLEC4A, CLEC7A, CLECL1, CLNK, CLPTM1, CORO1A, CR1, CR2, CRACR2A, CRTAM, CSK, CTLA4, CTPS1, CTSG, CTSL, CUL4A, CUL4B, CXADR, CXCR5, CYRIB, DAPL1, DCAF1, DCAF12,
DCAF15, DDA1, DDB1, DDOST, DDRGK1, DLG5, DLL1, DLL4, DNAJB9, DOCK10, DOCK11, DOCK8, DPP4, DUSP10, DUSP3, EBI3, EIF2AK4, ELF4, EMP2, ENTPD7, EOMES, EP300, EPHB2, EPO, EXOSC3,
EXOSC6, EZH2, F2RL1, FADD, FANCA, FBXO38, FCGR2B, FCGR3A, FCHO1, FCRL1, FCRL3, FCRL5, FGF10, FGL1, FGR, FKBP1A, FLOT2, FLT3, FLT3LG, FNIP1, FOXJ1, FOXN1, FOXO3, FOXP1, FOXP3,
FYN, GAL, GAPT, GAS6, GATA3, GJA1, GLI2, GLI3, GLMN, GNRH1, GPHRA, GPHRB, GPNMB, GPR183, GPR65, GPS2, GRB2, GSN, HAVCR2, HDAC4, HDAC5, HDAC9, HELLS, HFE, HHEX,
HHLA2, HLA-A, HLA-DMA, HLA-DMB, HLA-DOA, HLA-DOB, HLA-DPA1, HLA-DPB1, HLA-DQA1, HLA-DQA2, HLA-DQB1, HLA-DQB2, HLA-DRA, HLA-DRB1, HLA-DRB3, HLA-DRB4, HLA-DRB5, HLA-E, HLA-F, HLA-G, HMCES, HMGB1, HSH2D, HSPD1, HSPH1,
ICAM1, ICAM3, ICOS, ICOSLG, ID2, IFNA10, IFNA14, IFNA16, IFNA17, IFNA2, IFNA21, IFNA4, IFNA5, IFNA6, IFNA7, IFNA8, IFNB1, IFNE, IFNK, IFNL1, IFNW1, IGF1, IGF2, IGFBP2, IGHE,
IGHM, IHH, IKZF1, IKZF3, IL10, IL11, IL11RA, IL12A, IL12B, IL12RB1, IL12RB2, IL13, IL15, IL18, IL18R1, IL18RAP, IL1A, IL1B, IL2, IL21, IL21R, IL23A, IL23R, IL27, IL27RA,
IL2RA, IL2RG, IL36B, IL4, IL40, IL4I1, IL5, IL6, IL6R, IL6ST, IL7, IL7R, ILDR2, INHA, INHBA, INPP5D, INS, IRF1, IRF2BP2, IRF4, IRF8, IRS2, ITGA4, ITGAL, ITGB1,
ITK, JAG2, JAK1, JAK2, JAK3, JAML, JMJD1C, JUNB, KAT2A, KAT5, KAT7, KCNK18, KIF13B, KIR3DS1, KIT, KLF6, KLHL22, KLHL25, KLRC1, KLRC2, KLRC3, KLRC4-KLRK1, KLRD1, KLRF1, KLRF2,
KLRK1, KMT2A, KMT5B, KMT5C, LAG3, LAMP1, LAPTM5, LAT, LAT2, LAX1, LCK, LCP1, LEF1, LEP, LEPR, LFNG, LGALS1, LGALS3, LGALS9, LGALS9B, LGALS9C, LIG4, LILRB1, LILRB2, LILRB4,
LMBR1L, LOXL3, LRRC8A, LST1, LTBR, LY6D, LY9, LYL1, LYN, MAD2L2, MALT1, MAP3K8, MAPK8IP1, MDK, MEF2C, MEN1, METTL14, METTL3, MFNG, MICA, MICB, MIF, MIR130A, MIR181C, MIR185,
MIR19A, MIR21, MIR27A, MIR30B, MLH1, MMP14, MNDA, MOV10, MPL, MR1, MS4A1, MSH2, MSH6, MSN, MTOR, MYB, MZB1, NBN, NCAPH, NCK1, NCK2, NCKAP1L, NCR1, NCR3, NCR3LG1,
NEDD9, NFAM1, NFATC2, NFATC3, NFE2L2, NFIL3, NFKBID, NFKBIZ, NHEJ1, NKAP, NKG7, NLRC3, NLRP3, NOC4L, NOD2, NOTCH2, NR5A2, OPA1, PAG1, PARP3, PAX5, PAXIP1, PBRM1, PBX1, PCID2,
PCK1, PCYT1A, PDCD1, PDCD1LG2, PDCD5, PDP2, PDPK1, PECAM1, PHB1, PHB2, PHF10, PHF14, PIBF1, PIK3CD, PIK3CG, PIK3R1, PIK3R2, PIK3R3, PIK3R6, PLA2G2A, PLA2G2D, PLA2G2F, PLA2G5, PLCG2, PLXNA1,
PMS2, PNP, POU2AF1, PPP2R3C, PPP3CA, PPP3CB, PRDM1, PRDM16, PRDX1, PRELID1, PRF1, PRKAA1, PRKAR1A, PRKCB, PRKCQ, PRKCZ, PRKDC, PRLR, PRNP, PRR7, PSG9, PSMA1, PSMA2, PSMA3, PSMA4,
PSMA5, PSMA6, PSMA7, PSMB1, PSMB10, PSMB11, PSMB2, PSMB3, PSMB4, PSMB8, PSMB9, PTCRA, PTGER4, PTK2B, PTPN11, PTPN2, PTPN22, PTPN6, PTPRC, PTPRJ, PYCARD, RAB29, RABL3, RAC2, RAG1,
RAG2, RARA, RASAL3, RASGRP1, RBX1, RC3H1, RC3H2, RELB, RHOA, RHOH, RIF1, RIPK3, RIPOR2, RNF168, RNF8, RORA, RORC, RSAD2, RUNX1, RUNX3, SAMSN1, SANBR, SART1, SASH3, SCART1,
SCRIB, SDC4, SEMA4A, SEMA6D, SFRP1, SH2D1A, SH2D2A, SH3KBP1, SH3RF1, SHH, SHLD1, SHLD2, SHLD3, SIRPA, SIRPB1, SIRPG, SIT1, SLA2, SLAMF1, SLAMF6, SLAMF7, SLAMF8, SLAMF9, SLC11A1, SLC15A4,
SLC25A5, SLC39A6, SLC39A7, SLC4A2, SLC7A1, SMAD3, SMAD7, SMARCA2, SMARCA4, SMARCB1, SMARCC1, SMARCC2, SMARCD1, SMARCD2, SMARCD3, SMARCE1, SMC2, SMC4, SNAP23, SNX27, SOCS1, SOCS3, SOCS5, SOD1, SOS1,
SOX11, SOX12, SOX13, SOX4, SPI1, SPIB, SPINK5, SPN, SRC, ST3GAL1, STAT3, STAT4, STAT5A, STOML2, STX11, STXBP2, SUPT6H, SYK, SYVN1, TAC1, TACR1, TAOK3, TARM1, TBK1, TBX21,
TCF3, TCF7, TESPA1, TFRC, TGFB1, TGFBR2, THEMIS, THEMIS2, THY1, TIGIT, TIPE2, TIRAP, TLR9, TMEM131L, TMEM98, TMIGD2, TNFAIP3, TNFRSF13B, TNFRSF13C, TNFRSF14, TNFRSF1B, TNFRSF21, TNFRSF4, TNFSF11, TNFSF13,
TNFSF13B, TNFSF14, TNFSF18, TNFSF4, TNFSF8, TNFSF9, TNIP2, TOP2B, TOX, TP53BP1, TPD52, TRAC, TRAF2, TRAF3IP2, TRAF6, TRBC1, TRBC2, TRDC, TREM2, TREML2, TRGC1, TWSG1, TYK2, TYROBP, UFL1,
ULBP1, ULBP2, ULBP3, USP44, VAMP7, VAMP8, VAV1, VAV3, VCAM1, VNN1, VSIG4, VSIR, VTCN1, XBP1, XCL1, XRCC6, YES1, YWHAG, YY1, ZAP70, ZBTB1, ZBTB16, ZBTB35, ZBTB46, ZBTB7A,
ZBTB7B, ZC3H12A, ZC3H8, ZFP36L1, ZFP36L2, ZFPM1, ZMIZ1, ZNF335, ZNF683, ZP3, ZP4
